Organism: Xenopus laevis
Source: Alliance of Genome Resources disease annotations
Evidence codes: IEA electronic annotation

Associated genes (2):
- bcl11b.L (BCL11B, BAF complex component L homeolog): implicated via orthology, IEA based on BCL11B (Hsa)
- bcl11b.S (BCL11B, BAF complex component S homeolog): implicated via orthology, IEA based on BCL11B (Hsa)

Disease: immunodeficiency 49
A T cell deficiency characterized by T cell lymphopenia, low T-cell receptor excision circles, impaired T-cell proliferative responses, dysmorphic facial features, hypotonia and severe global developmental delay that has material basis in heterozygous mutation in the BCL11B gene on chromosome 14q32.2.
Identifier: DOID:0111979
Synonyms: IMD49; SCID, T CELL-NEGATIVE, B CELL-POSITIVE, NK CELL-POSITIVE, WITH INTELLECTUAL DISABILITY, SPASTICITY, AND CRANIOFACIAL ABNORMALITIES; severe combined immunodeficiency 49; severe combined immunodeficiency, T-cell-negative, B-cell-positive, NK-cell-positive, with intellectual disability, spasticity, and craniofacial abnormalities
Parent terms: is a autosomal dominant disease; is a T cell deficiency; is a severe combined immunodeficiency
